negative regulation of vascular wound healing (GO:0061044)
Homo sapiens, miEAA, GO Annotations indirect mature

microRNAs (44):
hsa-let-7c-5p hsa-miR-10a-5p hsa-miR-124-3p hsa-miR-125b-5p hsa-miR-130a-3p hsa-miR-138-5p hsa-miR-143-3p hsa-miR-145-5p hsa-miR-148a-3p hsa-miR-16-5p hsa-miR-17-5p hsa-miR-187-3p hsa-miR-190a-3p hsa-miR-192-5p hsa-miR-19a-3p hsa-miR-203a-3p hsa-miR-204-5p hsa-miR-224-5p hsa-miR-24-3p hsa-miR-301a-3p hsa-miR-30a-5p hsa-miR-30b-5p hsa-miR-30c-5p hsa-miR-30d-5p hsa-miR-30e-5p
hsa-miR-3145-5p hsa-miR-329-3p hsa-miR-34a-5p hsa-miR-362-3p hsa-miR-3941 hsa-miR-3977 hsa-miR-452-5p hsa-miR-4719 hsa-miR-4789-5p hsa-miR-486-5p hsa-miR-5011-5p hsa-miR-519d-5p hsa-miR-5580-3p hsa-miR-603 hsa-miR-6504-3p hsa-miR-6882-5p hsa-miR-8485 hsa-miR-935 hsa-miR-99a-5p
